Regulator (lncRNA or gene): DNAJC3-DT (DNAJC3 divergent transcript)
Species: Homo sapiens
Database: LncTarD

Positively regulated targets (1):
- DNAJC3 (DnaJ heat shock protein family (Hsp40) member C3): Osteosarcoma, cancer progression(+);cell proliferation(+);cell migration(+);cell invasion(+);chemosensitivity(-); PMID 30652414
